Joubert syndrome 6
Rattus norvegicus, Alliance of Genome Resources disease annotations

A Joubert syndrome that has material basis in homozygous or compound heterozygous mutation in the TMEM67 gene on chromosome 8q22.

Identifier: DOID:0111001
Synonyms: JBTS6
Parent terms: is a Joubert syndrome; is a ocular motility disease; is a kidney disease
Evidence codes: IEA electronic annotation

Associated genes (1):
- Tmem67 (transmembrane protein 67): implicated via orthology, IEA based on TMEM67 (Hsa), Tmem67 (Mmu)
